RPL8
Homo sapiens, Enrichr library BioPlex 2017

Set type: proteins that physically interact with the named protein or belong to its complex
Resource: http://bioplex.hms.harvard.edu/

Genes (34):
- CCDC137 (coiled-coil domain containing 137)
- CNBP (CCHC-type zinc finger nucleic acid binding protein)
- EBNA1BP2 (EBNA1 binding protein 2)
- FTSJ3 (FtsJ RNA 2'-O-methyltransferase 3)
- GLYR1 (glyoxylate reductase 1 homolog)
- GNL2 (G protein nucleolar 2)
- H2AX (H2A.X variant histone)
- MACROH2A2 (macroH2A.2 histone)
- MECP2 (methyl-CpG binding protein 2)
- NOP2 (NOP2 nucleolar protein)
- NPM1 (nucleophosmin 1)
- NSD2 (nuclear receptor binding SET domain protein 2)
- PINX1 (PIN2 (TERF1) interacting telomerase inhibitor 1)
- PRDM5 (PR/SET domain 5)
- PUM3 (pumilio RNA binding family member 3)
- RBM34 (RNA binding motif protein 34)
- REXO4 (RNA exonuclease 4)
- RPL18 (ribosomal protein L18)
- RPL18A (ribosomal protein L18a)
- RPL26L1 (ribosomal protein L26 like 1)
- RPL28 (ribosomal protein L28)
- RPL37A (ribosomal protein L37a)
- RPL4 (ribosomal protein L4)
- RPLP0 (ribosomal protein lateral stalk subunit P0)
- RPLP2 (ribosomal protein lateral stalk subunit P2)
- RPS24 (ribosomal protein S24)
- RPS8 (ribosomal protein S8)
- RRP8 (ribosomal RNA processing 8)
- RRS1 (regulator of ribosome synthesis 1)
- STAU1 (staufen double-stranded RNA binding protein 1)
- TENT4B (terminal nucleotidyltransferase 4B)
- ZBTB24 (zinc finger and BTB domain containing 24)
- ZC3HAV1 (zinc finger CCCH-type containing, antiviral 1)
- ZNF512 (zinc finger protein 512)
